Organism: Homo sapiens
Source: Enrichr library Rummagene kinases
Set type: gene sets mined from supplementary tables of open-access papers
Resource: https://rummagene.com/

Genes (309):
ABLIM2, ACACA, ACSS2, ACTG1, ADAM23, ADAMTS15, ADAMTS7, ADH1A, ADH1B, ADH1C, ADRB1, ADRM1, AKAP9, AKR1A1, ALS2CL, APOBEC2, APOD, APOE, AQP7, AQP7B, AQP7P3, ARHGAP22, ASAP3, ASB10, ATP5IF1,
ATP5MC1, ATP5ME, AUP1, B3GALT2, B4GALNT3, BCL11A, BHLHE40, BLVRB, BMP7, C1QB, C1R, C3, CACNB2, CCBE1, CCDC179, CCDC69, CCDC9B, CCL2, CDC37, CDCA7L, CDON, CEP85L, CFD, CHDH, CLIC5,
CNPPD1, CNTN5, CNTNAP3, CNTNAP3B, CNTNAP3C, COL15A1, COL1A1, COL25A1, COL6A2, CORIN, CPS1, CRACR2B, CREB3, CREB3L1, CRIP2, CRLF1, DBNL, DCN, DDIT3, DIPK1A, DISC1, DNAH11, DNAJB1, DOP1B, EDA,
EFEMP1, EHD4, ELF3, EMILIN1, ENO3, ENOX1, EPB41, EPHB1, ESRRA, ETV6, EVA1A, EXPH5, FABP4, FAM43A, FAM50A, FBLN2, FBXW8, FGF12, FHL3, FN3K, FNBP4, FOS, FSD2, FUCA2, FYCO1,
G0S2, GALNTL6, GAS2, GDPD1, GEM, GFPT2, GJA1, GMEB1, GNG7, GPR22, GPT, GPT2, GRIK3, GRK5, GRM8, GRXCR2, GSTK1, HEATR5B, HEY2, HINT2, HMGN3, HMOX2, HOOK2, HRH2, HSPB7,
HTR4, HTRA3, IDH1, IDH2, IDO1, IFITM2, IFITM3, IFRD2, IGFBP4, IGFBP6, IL17RD, ISG15, ISOC1, ITGA3, ITPKB, ITPRID1, JAG1, JUNB, JUP, KCNS3, KIFC3, KNG1, KY, KYAT1, LDAF1,
LDHA, LENG1, LHFPL6, LMAN2, LMNA, LPCAT4, LRP1, LRP4, LRRC10, LRRN1, LRRTM3, LRRTM4, LRTM1, LSAMP, LYL1, MAN1C1, MAP2K6, MAP3K14, MAP3K8, MAPKAPK3, MCRS1, MEF2C, MEGF9, MEIS1, MEIS2,
MGST1, MID1IP1, MMACHC, MOG, MRPL14, MTA1, MYL6, MYO1E, MYOCD, NDC80, NDRG2, NDRG3, NDUFA13, NDUFAF8, NDUFS7, NDUFV1, NIPSNAP3A, NIPSNAP3B, NKX2-5, NMRAL1, NR4A1, NR4A3, NRP1, NT5C, NTM,
NTMT1, NTRK3, NUDT4, PATJ, PBX1, PCOLCE, PDE1C, PDE4B, PFKM, PHACTR3, PHF1, PITPNC1, PITPNM2, PKP4, PLA2G2A, PLCB2, PLN, PLPP7, PMP22, POLM, PPARGC1B, PPP1R12B, PPP1R13L, PPP1R16A, PPP1R1C,
PPP1R3C, PRELID2, PTMA, PXDN, PYGM, PZP, RAB26, RASSF3, RBFOX1, RGS3, RGS6, RHOA, RNF122, RNF220, ROBO1, RSU1, RTL8A, RTL8B, RTL8C, S100A10, S100A4, S1PR3, SAMD5, SCN1A, SCN9A,
SCUBE3, SEC14L5, SELENBP1, SEMA3A, SEMA5A, SERPINF1, SH3RF2, SIAH1, SLC12A7, SLC16A7, SLC1A2, SLC29A1, SLC35F1, SLC36A2, SLC38A4, SLC4A3, SLC7A5, SLIT3, SMARCD3, SMYD1, SNRPC, SPC24, SPDYE4, SPHKAP, STAT3,
STEAP1, STEAP1B, STEAP4, STRIP2, STX16, TAS1R1, TBX20, TCEA3, TEAD2, TECR, TENT5C, TESC, TKT, TLL2, TMEFF2, TMEM220, TMEM223, TMEM38A, TMEM63B, TMEM65, TOX, TPM2, TRABD, TRIP10, TRPC4,
TTYH2, ULK3, UNC5B, UPF2, USP39, VIPR2, WDR62, ZNF607, ZPBP

Gene list: PMC9528698-NIHMS1835045-supplement-Supp Table 12 12.Xlsx-Control TTN-Gene TTN
Study: PMC9528698
